asparaginyl-tRNA aminoacylation
Arabidopsis thaliana, Gene Ontology annotations

The process of coupling asparagine to asparaginyl-tRNA, catalyzed by asparaginyl-tRNA synthetase. The asparaginyl-tRNA synthetase is a class-II synthetase. The activated amino acid is transferred to the 3'-OH group of an asparagine-accetping tRNA.

Identifier: GO:0006421
Parent terms: is a tRNA aminoacylation for protein translation
Aspect: biological process
Evidence codes: IBA biological aspect of ancestor; IEA electronic annotation; ISS sequence or structural similarity

Genes annotated directly (5):
- AT3G30770 (Eukaryotic aspartyl protease family protein): involved in, IBA
- SYNC1 (Class II aminoacyl-tRNA and biotin synthetases superfamily protein): involved in, IEA; IBA
- SYNC3 (Class II aminoacyl-tRNA and biotin synthetases superfamily protein): involved in, IEA; IBA
- NS1 (Class II aminoacyl-tRNA and biotin synthetases superfamily protein): acts upstream of or within, ISS PMID:9655910 | involved in, IEA; IBA
- NS2 (asparaginyl-tRNA synthetase 2): acts upstream of or within, ISS PMID:9655910 | involved in, IEA; IBA
